Organism: Homo sapiens
Source: Probes & Drugs

Targets (5):
- ABCB11 (ATP binding cassette subfamily B member 11): cellular pActivity 5.83
- DRD1 (dopamine receptor D1): biochemical pActivity 4.58
- GNRHR (gonadotropin releasing hormone receptor): antagonist; biochemical pActivity 9.3; cellular pActivity 9.12; drug target
- MRGPRX2 (MAS related GPR family member X2): cellular pActivity 6.15
- OPRM1 (opioid receptor mu 1): biochemical pActivity 4.76

Compound: CETRORELIX
